Disease: pneumonia
Species: Drosophila melanogaster
Database: Alliance of Genome Resources disease annotations
Description: A lung disease that involves lung parenchyma or alveolar inflammation and abnormal alveolar filling with fluid (consolidation and exudation). It results from a variety of causes including infection with bacteria, viruses, fungi or parasites, and chemical or physical injury to the lungs. It is accompanied by fever, chills, cough, and difficulty in breathing.
Identifier: DOID:552
Synonyms: acute pneumonia; Experimental Lung Inflammation; experimental lung inflammations; Lobar Pneumonia; Lobar Pneumonias; Lung Inflammation
Parent terms: is a lung disease; is a Inflammation; is a Respiratory Tract Infections
Child terms with annotated genes: pneumocystosis (5); idiopathic interstitial pneumonia (4); toxic pneumonitis (1); bacterial pneumonia (29)
Evidence codes: IEA electronic annotation

Associated genes (31):
- Cyp303a1 (Cytochrome P450 303a1): implicated via orthology, IEA based on CYP2E1 (Hsa)
- Octbeta2R (Octopamine beta2 receptor): implicated via orthology, IEA based on Adrb2 (Rno)
- Ance (Angiotensin converting enzyme): implicated via orthology, IEA based on ACE (Hsa)
- spo (spook): implicated via orthology, IEA based on CYP1A1 (Hsa)
- Nos (Nitric oxide synthase): marker via orthology, IEA based on Nos2 (Rno), Nos3 (Rno)
- IKKbeta (I-kappaB kinase beta): implicated via orthology, IEA based on Ikbkb (Rno)
- Sap-r (Saposin-related): implicated via orthology, IEA based on SFTPB (Hsa)
- Mvl (Malvolio): implicated via orthology, IEA based on Slc11a2 (Rno)
- Ance-5 (Ance-5): implicated via orthology, IEA based on ACE (Hsa)
- cysu (Curly Su): marker via orthology, IEA based on Mpo (Rno)
- Pxd (Peroxidase): marker via orthology, IEA based on Mpo (Rno)
- Hr96 (Hormone receptor-like in 96): implicated via orthology, IEA based on VDR (Hsa)
- phtm (phantom): implicated via orthology, IEA based on CYP2E1 (Hsa)
- spok (spookier): implicated via orthology, IEA based on CYP1A1 (Hsa)
- Ance-2 (Ance-2): implicated via orthology, IEA based on ACE (Hsa)
- Ance-4 (Ance-4): implicated via orthology, IEA based on ACE (Hsa)
- cd (cardinal): marker via orthology, IEA based on Mpo (Rno)
- Octbeta3R (Octopamine beta3 receptor): implicated via orthology, IEA based on Adrb2 (Rno)
- mys (myospheroid): implicated via orthology, IEA based on Itgb2 (Rno)
- glob1 (globin 1): implicated via orthology, IEA based on HBB (Hsa)
- Muc12Ea (Mucin 12Ea): marker via orthology, IEA based on MUC1 (Hsa)
- Muc11A (Mucin 11A): marker via orthology, IEA based on MUC1 (Hsa)
- if (inflated): implicated via orthology, IEA based on Itga4 (Rno)
- Hml (Hemolectin): implicated via orthology, IEA based on Muc2 (Rno)
- Acer (Angiotensin-converting enzyme-related): implicated via orthology, IEA based on ACE (Hsa)
- Ho (Heme oxygenase): implicated via orthology, IEA based on HMOX1 (Hsa)
- Spn28Dc (Serpin 28Dc): implicated via orthology, IEA based on SERPINE1 (Hsa) | marker via orthology, IEA based on SERPINE1 (Hsa)
- Tmem18 (Transmembrane protein 18): implicated via orthology, IEA based on TMEM18 (Hsa)
- Ance-3 (Ance-3): implicated via orthology, IEA based on ACE (Hsa)
- cact (cactus): implicated via orthology, IEA based on NFKBIA (Hsa)
- lectin-24A (lectin-24A): marker via orthology, IEA based on SFTPD (Hsa)

Further genes annotated to more specific terms (25):
Idgf2, mTor, Idgf5, Tehao, Tl, fw, CG10211, Odc2, Idgf1, Odc1, Keap1, Toll-9, lectin-21Cb, Gprk1, CtsL2, Pxt, Cht9, Cht10, Idgf6, Cht7, Idgf4, Cat, Idgf3, CtsL3, CatB
